Brd2 (bromodomain containing 2) (part 1 of 4)
Mus musculus, TFLink, small- and large-scale evidence

Targets (13601):
1110004F10Rik 1500011B03Rik 1600014C23Rik 1700001O22Rik 1700003F12Rik 1700010I14Rik 1700012A03Rik 1700018B08Rik 1700019A02Rik 1700020N01Rik 1700028J19Rik 1700029F12Rik 1700029H14Rik 1700056E22Rik 1700064H15Rik 1700069L16Rik 1700102P08Rik 1700113H08Rik 1810010H24Rik 1810024B03Rik 1810049J17Rik 1810062G17Rik 2010109A12Rik 2010315B03Rik 2200002D01Rik
2210016L21Rik 2210418O10Rik 2310009B15Rik 2310022A10Rik 2310033P09Rik 2310057M21Rik 2310061I04Rik 2410002F23Rik 2410137M14Rik 2510039O18Rik 2610021A01Rik 2610318N02Rik 2700049A03Rik 2810021J22Rik 2810408A11Rik 2900026A02Rik 3110001I22Rik 3110070M22Rik 3110082J24Rik 3300002I08Rik 4833439L19Rik 4921504E06Rik 4921528I07Rik 4930408O17Rik 4930432M17Rik
4930442H23Rik 4930444P10Rik 4930447C04Rik 4930503L19Rik 4930519G04Rik 4930519P11Rik 4930522L14Rik 4930523C07Rik 4930524J08Rik 4930535I16Rik 4930544D05Rik 4930544G11Rik 4930550C14Rik 4930558K02Rik 4930579F01Rik 4931422A03Rik 4933406P04Rik 4933408J17Rik 4933409G03Rik 4933411G06Rik 4933424G06Rik 4933427D06Rik 4933427D14Rik 4933428G20Rik 4933430I17Rik
5730507C01Rik 5730522E02Rik 6430548M08Rik 6430550D23Rik 6820408C15Rik 8030441M13Rik 8030474K03Rik 9030612E09Rik 9030624G23Rik 9130008F23Rik 9130213A22Rik 9430015G10Rik 9430097D07Rik 9530068E07Rik A130057D12Rik A330017A19Rik A430033K04Rik A4galt A530084C06Rik A630001G21Rik A630095N17Rik A730061H03Rik A730071L15Rik A830005F24Rik A930002H24Rik
A930003A15Rik A930004D18Rik AA474408 AA986860 Aaas Aacs Aadat Aagab Aak1 Aamdc Aamp Aar2 Aard Aars1 Aars2 Aarsd1 Aasdh Aasdhppt Aass Aatf Aatk AB124611 Abat Abca1 Abca13
Abca14 Abca15 Abca16 Abca17 Abca2 Abca3 Abca4 Abca5 Abca7 Abca8b Abcb10 Abcb1a Abcb1b Abcb4 Abcb6 Abcb7 Abcb8 Abcb9 Abcc1 Abcc10 Abcc3 Abcc4 Abcc5 Abcc8 Abcd1
Abcd2 Abcd3 Abcd4 Abce1 Abcf1 Abcf2 Abcf3 Abcg1 Abcg2 Abcg4 Abcg8 Abhd10 Abhd11 Abhd12 Abhd13 Abhd14a Abhd14b Abhd16a Abhd17a Abhd17b Abhd17c Abhd18 Abhd2 Abhd3 Abhd4
Abhd5 Abhd6 Abi1 Abi2 Abi3 Abitram Abl1 Abl2 Ablim1 Ablim2 Abr Abraxas1 Abraxas2 Abt1 Abtb1 Abtb2 Abtb3 Acaa1a Acaa2 Acaca Acacb Acad10 Acad11 Acad12 Acad8
Acad9 Acadl Acadm Acads Acadsb Acadvl Acap1 Acap2 Acap3 Acat1 Acat2 Acbd3 Acbd4 Acbd5 Acbd6 Acbd7 Accs Accsl Acd Acer2 Acer3 Ache Acin1 Ackr3 Ackr4
Acly Acmsd Aco1 Aco2 Acot1 Acot11 Acot12 Acot13 Acot2 Acot4 Acot6 Acot7 Acot8 Acot9 Acox1 Acox2 Acox3 Acp1 Acp2 Acp3 Acp5 Acp6 Acp7 Acrbp Acsbg1
Acsf2 Acsf3 Acsl1 Acsl3 Acsl4 Acsl5 Acsl6 Acsm4 Acss1 Acss2 Acss3 Actb Actg1 Actl6a Actl6b Actn1 Actn3 Actn4 Actr10 Actr1a Actr1b Actr2 Actr3 Actr3b Actr6
Actr8 Acvr1b Acvr2a Acvr2b Acvrl1 Acy1 Acy3 Acyp1 Acyp2 Ada Adad1 Adam10 Adam11 Adam15 Adam17 Adam18 Adam19 Adam1b Adam2 Adam22 Adam23 Adam3 Adam30 Adam32 Adam33
Adam4 Adam5 Adam8 Adam9 Adamts1 Adamts10 Adamts12 Adamts16 Adamts17 Adamts19 Adamts3 Adamts6 Adamts7 Adamts8 Adamtsl1 Adamtsl3 Adamtsl4 Adamtsl5 Adap1 Adap2 Adar Adarb1 Adarb2 Adat1 Adat2
Adat3 Adck1 Adck2 Adck5 Adcy1 Adcy3 Adcy5 Adcy7 Adcy8 Adcy9 Adcyap1 Add1 Add3 Adgb Adgra1 Adgra2 Adgra3 Adgrb3 Adgre5 Adgrf3 Adgrg3 Adgrg5 Adgrg6 Adgrl1 Adgrl2
Adgrl4 Adgrv1 Adh5 Adh6b Adhfe1 Adi1 Adipor1 Adipor2 Adk Adm Adm2 Adnp Adnp2 Ado Adora2a Adora2b Adpgk Adprh Adprhl1 Adprm Adprs Adra1b Adra1d Adra2b Adrb1
Adrb2 Adrm1 Adsl Adss1 Adss2 Aebp1 Aebp2 Aen Afap1 Afap1l1 Afap1l2 Afdn Aff1 Aff4 Afg1l Afg2a Afg3l1 Afg3l2 Afmid Afp Aftph Aga Agap1 Agap3 Agbl1
Agbl3 Agbl4 Agbl5 Agfg1 Agfg2 Aggf1 Agk Agl Ago1 Ago2 Ago3 Agpat1 Agpat2 Agpat3 Agpat4 Agpat5 Agps Agrn Agrp Agtpbp1 Agtr1a Agtrap Agxt Ahctf1 Ahcy
Ahcyl1 Ahcyl2 Ahdc1 Ahi1 Ahnak Ahnak2 Ahrr Ahsa1 Ahsa2 AI854703 AI987944 Aida Aif1 Aif1l Aifm1 Aifm2 Aifm3 Aig1 Aim2 Aimp1 Aimp2 Aip Aipl1 Aire Airim
Ajap1 Ajm1 Ajuba Ak1 Ak2 Ak4 Ak5 Ak6 Ak8 Ak9 Akain1 Akap1 Akap10 Akap11 Akap12 Akap13 Akap17b Akap5 Akap7 Akap8 Akap8l Akap9 Akip1 Akirin1 Akirin2
Akna Aknad1 Akr1a1 Akr1b1 Akr1b10 Akr1b8 Akr1c13 Akr1c19 Akr1e1 Akr7a5 Akt1 Akt1s1 Akt2 Akt3 Aktip Alad Alas1 Alcam Aldh16a1 Aldh18a1 Aldh1a2 Aldh1a3 Aldh1b1 Aldh1l1 Aldh1l2
Aldh2 Aldh3a2 Aldh3b1 Aldh4a1 Aldh5a1 Aldh6a1 Aldh7a1 Aldh8a1 Aldh9a1 Aldoa Aldoart2 Aldoc Alg1 Alg10 Alg11 Alg12 Alg13 Alg14 Alg2 Alg3 Alg5 Alg6 Alg8 Alg9 Alk
Alkal1 Alkbh1 Alkbh2 Alkbh3 Alkbh4 Alkbh5 Alkbh6 Alkbh7 Alkbh8 Alms1 Alox12 Alox12e Alox5 Alox5ap Alox8 Aloxe3 Alpk1 Alpk2 Alpk3 Alpl Als2 Als2cl Alyref Alyref2 Amacr
Ambra1 Amd1 Amdhd1 Amdhd2 Amer2 Amfr Amhr2 Amigo1 Amigo2 Amigo3 Ammecr1 Ammecr1l Amn1 Amot Amotl1 Amotl2 Ampd2 Ampd3 Amph Amt Amy1 Amz1 Amz2 Anapc1 Anapc10
Anapc11 Anapc13 Anapc15 Anapc16 Anapc2 Anapc4 Anapc5 Anapc7 Ang Angel1 Angel2 Angpt2 Angpt4 Angptl2 Angptl3 Angptl8 Ank Ank1 Ank2 Ank3 Ankef1 Ankfy1 Ankhd1 Ankib1 Ankle1
Ankle2 Ankmy1 Ankmy2 Ankra2 Ankrd10 Ankrd12 Ankrd13a Ankrd13b Ankrd13c Ankrd13d Ankrd16 Ankrd17 Ankrd2 Ankrd24 Ankrd26 Ankrd27 Ankrd28 Ankrd29 Ankrd33b Ankrd34a Ankrd35 Ankrd37 Ankrd39 Ankrd40 Ankrd42
Ankrd44 Ankrd45 Ankrd46 Ankrd48 Ankrd49 Ankrd50 Ankrd52 Ankrd54 Ankrd55 Ankrd6 Ankrd60 Ankrd63 Ankrd65 Ankrd68 Ankrd9 Anks1 Anks1b Anks3 Anks6 Ankzf1 Anln Ano1 Ano10 Ano4 Ano5
Ano6 Ano7 Anp32a Anp32b Anp32e Anpep Antkmt Antxr1 Antxr2 Anxa11 Anxa2 Anxa2r2 Anxa3 Anxa4 Anxa5 Anxa6 Anxa7 Aoah Aoc1 Aoc3 Aox1 Aox3 Ap1ar Ap1b1 Ap1g1
Ap1g2 Ap1m1 Ap1s1 Ap1s2 Ap1s3 Ap2a1 Ap2a2 Ap2b1 Ap2m1 Ap2s1 Ap3b1 Ap3b2 Ap3d1 Ap3m1 Ap3m2 Ap3s1 Ap3s2 Ap4b1 Ap4e1 Ap4m1 Ap4s1 Ap5b1 Ap5m1 Ap5s1 Ap5z1
Apaf1 Apba1 Apba2 Apbb1 Apbb1ip Apbb2 Apbb3 Apc Apcdd1 Apeh Apela Apex1 Apex2 Aph1a Aph1b Aph1c Api5 Apip Aplf Aplnr Aplp2 Apmap Apob Apobec1 Apobec3
Apobr Apoc1 Apoc3 Apoe Apoo Apool App Appbp2 Appl1 Appl2 Aprt Aptx Aqp11 Aqp3 Aqp8 Aqr Araf Arap1 Arap2 Arap3 Arb2a Arc Arcn1 Areg Arel1
Arf1 Arf2 Arf3 Arf4 Arf5 Arf6 Arfgap1 Arfgap2 Arfgap3 Arfgef1 Arfgef2 Arfgef3 Arfip1 Arfip2 Arfrp1 Arg2 Arhgap1 Arhgap10 Arhgap11a Arhgap12 Arhgap15 Arhgap17 Arhgap18 Arhgap19 Arhgap21
Arhgap22 Arhgap23 Arhgap24 Arhgap25 Arhgap26 Arhgap27 Arhgap28 Arhgap29 Arhgap30 Arhgap31 Arhgap35 Arhgap39 Arhgap4 Arhgap42 Arhgap44 Arhgap45 Arhgap9 Arhgdia Arhgdib Arhgdig Arhgef1 Arhgef10 Arhgef10l Arhgef11 Arhgef12
Arhgef16 Arhgef17 Arhgef18 Arhgef19 Arhgef2 Arhgef26 Arhgef28 Arhgef3 Arhgef37 Arhgef38 Arhgef39 Arhgef4 Arhgef40 Arhgef5 Arhgef6 Arhgef7 Arhgef9 Arid1a Arid1b Arid2 Arid3a Arid3b Arid4a Arid4b Arid5a
Arid5b Arih1 Arih2 Ark2c Ark2n Arl1 Arl10 Arl11 Arl13b Arl14ep Arl15 Arl16 Arl2 Arl2bp Arl3 Arl4a Arl4c Arl4d Arl5a Arl5b Arl5c Arl6 Arl6ip1 Arl6ip4 Arl6ip5
Arl6ip6 Arl8a Arl8b Armc1 Armc10 Armc3 Armc5 Armc6 Armc7 Armc8 Armc9 Armcx1 Armcx2 Armcx4 Armcx5 Armcx6 Armh1 Armh3 Armh4 Arnt Arnt2 Arpc1a Arpc1b Arpc2 Arpc3
Arpc4 Arpc5 Arpc5l Arpp19 Arpp21 Arrb1 Arrb2 Arrdc1 Arrdc2 Arrdc3 Arrdc4 Arrdc5 Arsa Arsb Arsg Arsi Arsk Art1 Art3 Art4 Art5 Artn Arv1 Arvcf As3mt
Asah1 Asap1 Asap2 Asb1 Asb13 Asb15 Asb16 Asb3 Asb4 Asb6 Asb7 Asb8 Ascc1 Ascc2 Ascc3 Ascl4 Asf1a Asf1b Asgr1 Ash1l Ash2l Asic2 Asic3 Asic4 Asic5
Asl Asns Asnsd1 Aspa Asph Asphd1 Asphd2 Aspm Aspscr1 Asrgl1 Ass1 Aste1 Astl Asxl1 Asxl2 Asxl3 Asz1 Atad1 Atad2 Atad2b Atad3a Atad5 Atat1 Atcay Ate1
Atf1 Atf2 Atf3 Atf4 Atf5 Atf6 Atf6b Atf7 Atf7ip Atf7ip2 Atg10 Atg101 Atg12 Atg13 Atg14 Atg16l1 Atg16l2 Atg2a Atg2b Atg3 Atg4a Atg4b Atg4c Atg4d Atg5
Atg7 Atg9a Atg9b Atic Atl1 Atl2 Atl3 Atm Atmin Atn1 Atoh1 Atoh7 Atoh8 Atosa Atosb Atox1 Atp10a Atp10d Atp11a Atp11b Atp11c Atp12a Atp13a1 Atp13a2 Atp13a3
Atp1a1 Atp1a3 Atp1b1 Atp1b2 Atp1b3 Atp23 Atp2a2 Atp2a3 Atp2b1 Atp2b2 Atp2b3 Atp2b4 Atp2c1 Atp2c2 Atp4a Atp5f1a Atp5f1b Atp5f1c Atp5f1d Atp5f1e Atp5if1 Atp5mc1 Atp5mc2 Atp5mc3 Atp5me
Atp5mf Atp5mg Atp5mj Atp5mk Atp5pb Atp5pd Atp5pf Atp5po Atp6ap1 Atp6ap2 Atp6v0a1 Atp6v0a2 Atp6v0a4 Atp6v0b Atp6v0c Atp6v0d1 Atp6v0d2 Atp6v0e Atp6v0e2 Atp6v1a Atp6v1b2 Atp6v1c1 Atp6v1c2 Atp6v1d Atp6v1e1
Atp6v1f Atp6v1g1 Atp6v1g2 Atp6v1h Atp7a Atp7b Atp8a1 Atp8a2 Atp8b1 Atp8b2 Atp8b4 Atp8b5 Atp9a Atp9b Atpaf1 Atpaf2 Atpsckmt Atr Atraid Atrip Atrn Atrnl1 Atrx Atxn1 Atxn10
Atxn1l Atxn2 Atxn2l Atxn3 Atxn7 Atxn7l1 Atxn7l2 Atxn7l3 Atxn7l3b AU040320 AU041133 Auh Aup1 Aurka Aurkaip1 Aurkb Auts2 Aven Avil Avl9 Avpi1 Avpr1a Avpr1b AW146154 AW554918
Axdnd1 Axin1 Axin2 Axl AY074887 AY358078 Azi2 Azin1 Azin2 B230104I21Rik B230217C12Rik B230307C23Rik B2m B3galnt1 B3galnt2 B3galt1 B3galt4 B3galt5 B3galt6 B3galt9 B3gat3 B3glct B3gnt2 B3gnt3 B3gnt5
B3gnt7 B3gnt8 B4galnt1 B4galnt3 B4galnt4 B4galt1 B4galt2 B4galt3 B4galt4 B4galt5 B4galt7 B4gat1 B930094E09Rik B9d1 B9d2 Babam1 Babam2 Bacc1 Bace1 Bach1 Bach2 Bad Bag1 Bag2 Bag3
Bag4 Bag5 Bag6 Bahcc1 Baiap2 Baiap2l2 Baiap3 Bak1 Bambi Banf1 Bank1 Banp Bap1 Bard1 Barhl1 Batf Batf2 Batf3 Baz1a Baz1b Baz2a Baz2b BB014433 Bbc3 Bbip1
Bbof1 Bbs1 Bbs10 Bbs12 Bbs2 Bbs4 Bbs5 Bbs7 Bbs9 Bbx BC024139 BC024978 BC025920 BC029722 BC034090 BC048507 BC048562 BC049762 BC051142 Bcam Bcan Bcap29 Bcap31 Bcar1 Bcar3
Bcas1 Bcas2 Bcas3 Bcat1 Bcat2 Bccip Bcdin3d Bche Bckdha Bckdhb Bckdk Bcl10 Bcl11a Bcl11b Bcl2 Bcl2a1b Bcl2l1 Bcl2l11 Bcl2l12 Bcl2l13 Bcl2l14 Bcl2l2 Bcl3 Bcl6 Bcl6b
Bcl7a Bcl7b Bcl7c Bcl9 Bclaf1 Bclaf3 Bco1 Bcor Bcorl1 Bcr Bcs1l Bdh1 Bdh2 Bdkrb2 Bdnf Bdp1 Becn1 Begain Bend3 Bend4 Bend5 Bend6 Bend7 Best1 Bet1
Bet1l Bex2 Bex3 Bfar Bfsp1 Bhlhb9 Bhlhe40 Bhlhe41 Bicc1 Bicd1 Bicd2 Bicdl1 Bicdl2 Bid Bik Bin1 Bin2 Bin3 Birc2 Birc3 Birc5 Birc6 Birc7 Bivm Blcap
Blm Blmh Blnk Bloc1s1 Bloc1s2 Bloc1s3 Bloc1s4 Bloc1s5 Bloc1s6 Bltp1 Bltp3a Bltp3b Blvra Blvrb Blzf1 Bmal1 Bmal2 Bmerb1 Bmf Bmi1 Bmp1 Bmp2k Bmp4 Bmp6 Bmp7
Bmp8a Bmp8b Bmper Bmpr1a Bmpr1b Bmpr2 Bms1 Bmx Bmyc Bnc2 Bnip1 Bnip2 Bnip3 Bnip3l Bnipl Bod1 Bod1l Bok Bola1 Bola2 Bola3 Boll Bop1 Bora Borcs6
Borcs7 Borcs8 Bpgm Bphl Bpifb4 Bpifb5 Bpnt1 Bpnt2 Bptf Braf Brap Brat1 Brca1 Brca2 Brcc3 Brd1 Brd10 Brd2 Brd3 Brd4 Brd7 Brd8 Brd9 Brdt Brf1
Brf2 Bri3 Bri3bp Brinp2 Brinp3 Brip1 Brix1 Brk1 Brme1 Brms1 Brms1l Brox Brpf1 Brpf3 Brs3 Brsk1 Brwd1 Brwd3 Bscl2 Bsdc1 Bsg Bsn Bspry Bst2 Bsx
Btaf1 Btbd1 Btbd10 Btbd16 Btbd17 Btbd18 Btbd19 Btbd2 Btbd3 Btbd6 Btbd7 Btbd8 Btbd9 Btc Btd Btf3 Btf3l4 Btg1 Btg2 Btg3 Btk Btla Btn1a1 Btn2a2 Btnl10
Btnl9 Btrc Bub1 Bub1b Bub3 Bud13 Bud23 Bud31 Bysl Bzw1 Bzw2 C130050O18Rik C1d C1galt1 C1galt1c1 C1qa C1qbp C1qc C1ql4 C1qtnf1 C1qtnf4 C1ra C1rb C1rl C1s1
C2 C2cd2 C2cd2l C2cd3 C2cd4b C2cd4c C2cd5 C730034F03Rik C87499 C8g Ca11 Ca13 Ca14 Ca2 Ca3 Ca4 Ca5a Ca7 Ca9 Caap1 Cab39 Cab39l Cabin1 Cables1 Cables2
Cabp1 Cabp2 Cabyr Cacfd1 Cacna1a Cacna1b Cacna1c Cacna1d Cacna1g Cacna1h Cacna1s Cacna2d1 Cacna2d2 Cacnb1 Cacnb2 Cacnb3 Cacnb4 Cacng2 Cacng5 Cacng6 Cacng7 Cactin Cacul1 Cacybp Cad
Cadm1 Cadm2 Cadm4 Cadps2 Cage1 Calb1 Calb2 Calca Calcoco1 Calcr Calcrl Cald1 Calhm2 Calhm5 Calm1 Calm2 Calm3 Calr Calr3 Calu Camk1 Camk1d Camk2a Camk2b Camk2d
Camk2g Camk2n2 Camk4 Camkk2 Camkmt Camkv Caml Camsap1 Camsap2 Camta1 Camta2 Cand1 Cand2 Cant1 Canx Cap1 Cap2 Capn1 Capn10 Capn15 Capn2 Capn3 Capn5 Capn7 Capns1
Caprin1 Caprin2 Caps2 Capsl Capza1 Capza2 Capza3 Capzb Card10 Card11 Card14 Card19 Card6 Card9 Carf Carhsp1 Carinh Carm1 Carmil1 Carmil3 Cars1 Cars2 Cartpt Casc3 Casd1
Cask Caskin2 Casp2 Casp3 Casp4 Casp7 Casp8 Casp8ap2 Casp9 Cass4 Cast Castor1 Castor2 Casz1 Cat Catip Catsper2 Catsperd Catspere2 Catsperg1 Catsperz Cav1 Cavin1 Cavin3 Cbarp
Cbfa2t2 Cbfa2t3 Cbfb Cbl Cblb Cblc Cbll1 Cbln1 Cbln2 Cbln3 Cbr1 Cbr2 Cbr3 Cbr4 Cbs Cbx1 Cbx2 Cbx4 Cbx5 Cbx6 Cbx7 Cbx8 Cby1 Cby3 Cc2d1a
Cc2d1b Cc2d2a Ccar1 Ccar2 Ccbe1 Ccdc102a Ccdc106 Ccdc107 Ccdc112 Ccdc116 Ccdc117 Ccdc12 Ccdc122 Ccdc124 Ccdc125 Ccdc126 Ccdc127 Ccdc13 Ccdc134 Ccdc136 Ccdc137 Ccdc138 Ccdc14 Ccdc146 Ccdc148
Ccdc149 Ccdc15 Ccdc150 Ccdc157 Ccdc158 Ccdc159 Ccdc160 Ccdc162 Ccdc163 Ccdc167 Ccdc169 Ccdc17 Ccdc170 Ccdc171 Ccdc172 Ccdc174 Ccdc177 Ccdc18 Ccdc180 Ccdc181 Ccdc184 Ccdc186 Ccdc190 Ccdc191 Ccdc192
Ccdc24 Ccdc25 Ccdc28a Ccdc28b Ccdc3 Ccdc30 Ccdc32 Ccdc33 Ccdc34 Ccdc38 Ccdc39 Ccdc40 Ccdc42 Ccdc43 Ccdc47 Ccdc50 Ccdc51 Ccdc57 Ccdc59 Ccdc6 Ccdc61 Ccdc62 Ccdc63 Ccdc66 Ccdc68
Ccdc69 Ccdc71 Ccdc71l Ccdc73 Ccdc74a Ccdc77 Ccdc78 Ccdc8 Ccdc82 Ccdc83 Ccdc85a Ccdc85b Ccdc85c Ccdc86 Ccdc87 Ccdc88a Ccdc88b Ccdc88c Ccdc9 Ccdc90b Ccdc91 Ccdc92 Ccdc92b Ccdc93 Ccdc97
Ccdc9b Cchcr1 Ccin Cckbr Ccl11 Ccl20 Ccl24 Ccl25 Ccl27a Ccl3 Ccm2 Ccm2l Ccn1 Ccn2 Ccn3 Ccn6 Ccna2 Ccnb1 Ccnb1ip1 Ccnb2 Ccnc Ccnd1 Ccnd2 Ccnd3 Ccndbp1
Ccne1 Ccne2 Ccnf Ccng1 Ccng2 Ccnh Ccni Ccnj Ccnjl Ccnk Ccnl1 Ccnl2 Ccno Ccnq Ccnt1 Ccnt2 Ccny Ccnyl1 Ccp110 Ccpg1 Ccr2 Ccr4 Ccr5 Ccr7 Ccr8
Ccs Ccsap Ccser1 Ccser2 Cct2 Cct3 Cct4 Cct5 Cct6b Cct7 Cct8 Ccz1 Cd101 Cd109 Cd151 Cd164 Cd164l2 Cd180 Cd1d1 Cd2 Cd200 Cd200r1 Cd22 Cd226 Cd244a
Cd24a Cd274 Cd28 Cd2ap Cd2bp2 Cd300a Cd300lb Cd300lf Cd300lg Cd320 Cd33 Cd34 Cd37 Cd38 Cd3d Cd3e Cd3g Cd4 Cd40 Cd40lg Cd44 Cd46 Cd47 Cd48 Cd5
Cd52 Cd53 Cd55 Cd59b Cd6 Cd63 Cd68 Cd69 Cd70 Cd72 Cd74 Cd80 Cd81 Cd82 Cd83 Cd84 Cd86 Cd9 Cd93 Cd96 Cd99l2 Cda Cdadc1 Cdan1 Cdc123
Cdc14a Cdc14b Cdc16 Cdc20 Cdc23 Cdc25a Cdc25b Cdc25c Cdc26 Cdc27 Cdc34 Cdc34b Cdc37 Cdc37l1 Cdc40 Cdc42 Cdc42bpa Cdc42bpb Cdc42bpg Cdc42ep3 Cdc42ep4 Cdc42ep5 Cdc42se1 Cdc42se2 Cdc45
Cdc50a Cdc5l Cdc6 Cdc7 Cdc73 Cdca2 Cdca3 Cdca4 Cdca5 Cdca7 Cdca7l Cdca8 Cdcp1 Cdh1 Cdh10 Cdh18 Cdh23 Cdh24 Cdh3 Cdh4 Cdh7 Cdhr4 Cdin1 Cdip1 Cdipt
Cdiptos Cdk1 Cdk10 Cdk11b Cdk12 Cdk13 Cdk14 Cdk15 Cdk16 Cdk17 Cdk18 Cdk19 Cdk2 Cdk20 Cdk2ap1 Cdk2ap2 Cdk4 Cdk5 Cdk5r1 Cdk5rap1 Cdk5rap2 Cdk5rap3 Cdk6 Cdk7 Cdk8
Cdk9 Cdkal1 Cdkl1 Cdkl2 Cdkl3 Cdkl4 Cdkn1a Cdkn1b Cdkn1c Cdkn2a Cdkn2aip Cdkn2b Cdkn2c Cdkn2d Cdnf Cdon Cdpf1 Cdr2 Cdr2l Cds1 Cds2 Cdt1 Cdv3 Cdx4 Cdyl
Cdyl2 Ceacam1 Ceacam19 Cebpa Cebpb Cebpd Cebpe Cebpg Cebpz Cebpzos Cecr2 Cel Cela2a Celf1 Celf2 Celf3 Celf4 Celf5 Celf6 Celsr1 Celsr2 Celsr3 Cemip Cemip2 Cenatac
Cenpa Cenpb Cenpc1 Cenpe Cenpf Cenph Cenpi Cenpk Cenpl Cenpm Cenpn Cenpo Cenpp Cenpq Cenps Cenpt Cenpu Cenpv Cenpw Cenpx Cep104 Cep112 Cep120 Cep126 Cep128
Cep131 Cep135 Cep152 Cep162 Cep164 Cep170 Cep170b Cep19 Cep192 Cep20 Cep250 Cep290 Cep295 Cep350 Cep41 Cep44 Cep55 Cep57 Cep57l1 Cep63 Cep68 Cep70 Cep72 Cep76 Cep78
Cep83 Cep85 Cep85l Cep89 Cep95 Cep97 Cept1 Cercam Cerk Cerkl Cers1 Cers2 Cers4 Cers5 Cers6 Cert1 Ces1d Ces1f Cetn2 Cetn3 Cetn4 Cfap100 Cfap119 Cfap126 Cfap144
Cfap157 Cfap184 Cfap20 Cfap206 Cfap210 Cfap221 Cfap251 Cfap263 Cfap298 Cfap299 Cfap300 Cfap36 Cfap410 Cfap44 Cfap45 Cfap46 Cfap47 Cfap52 Cfap53 Cfap54 Cfap57 Cfap61 Cfap65 Cfap69 Cfap70
Cfap74 Cfap77 Cfap91 Cfap97 Cfap97d1 Cfb Cfdp1 Cfl1 Cfl2 Cflar Cftr Cgas Cggbp1 Cgn Cgnl1 Cgref1 Cgrrf1 Chac1 Chac2 Chad Chadl Chaf1a Chaf1b Champ1 Chchd1
Chchd2 Chchd2l2 Chchd3 Chchd4 Chchd5 Chchd6 Chchd7 Chd1 Chd1l Chd2 Chd3 Chd4 Chd5 Chd6 Chd7 Chd8 Chd9 Chek1 Chek2 Cherp Chfr Chgb Chic2 Chid1 Chka
Chkb Chl1 Chmp1a Chmp1b2 Chmp2a Chmp2b Chmp3 Chmp4b Chmp4c Chmp5 Chmp6 Chmp7 Chn1 Chn2 Chodl Chordc1 Chp1 Chp2 Chpf Chpf2 Chpt1 Chrac1 Chrdl2 Chrm3 Chrm5
Chrna3 Chrna4 Chrna7 Chrna9 Chrnb1 Chrnd Chrne Chst10 Chst12 Chst13 Chst14 Chst15 Chst2 Chst3 Chst7 Chst8 Chsy1 Chtf18 Chtf8 Chtop Chuk Churc1 Ciao1 Ciao2a Ciao2b
Ciao3 Ciapin1 Ciart Cib1 Cib2 Cibar1 Cic Cidea Cideb Cilk1 Cilp Cimap1b Cimap3 Cimip5 Cinp Cip2a Cipc Cirbp Cirsr Cisd1 Cisd2 Cish Cit Cited1 Cited2
Cited4 Ciz1 CK137956 Ckap2 Ckap2l Ckap4 Ckap5 Cklf Ckmt1 Cks1b Cks1brt Cks2 Clasp1 Clasrp Clba1 Clca3a2 Clca4b Clcc1 Clcf1 Clcn1 Clcn2 Clcn3 Clcn4 Clcn5 Clcn6
Clcn7 Cldn1 Cldn12 Cldn19 Cldn22 Cldn23 Cldn3 Cldn34c1 Cldn4 Cldn5 Cldn6 Cldn7 Cldnd1 Clec12a Clec16a Clec18a Clec1a Clec2d Clec2e Clec2h Clec2l Clec4a4 Clec4e Clec4g Clgn
Clhc1 Clic1 Clic4 Clint1 Clip1 Clip2 Clip3 Clk1 Clk2 Clk3 Clk4 Clmn Cln3 Cln5 Cln6 Cln8 Clns1a Clock Clp1 Clpb Clpp Clpsl2 Clptm1 Clptm1l Clpx
Clspn Clstn1 Clstn2 Clstn3 Clta Cltb Cltc Clu Cluh Clvs2 Clxn Clybl Cmah Cmas Cmc1 Cmc2 Cmc4 Cmip Cmklr1 Cmklr2 Cmpk1 Cmpk2 Cmss1 Cmtm3 Cmtm4
Cmtm5 Cmtm6 Cmtm7 Cmtm8 Cmtr1 Cmtr2 Cmya5 CN725425 Cnbd2 Cnbp Cndp2 Cnep1r1 Cngb1 Cnih2 Cnih3 Cnih4 Cnksr1 Cnksr2 Cnksr3 Cnn2 Cnn3 Cnnm2 Cnnm3 Cnnm4 Cnot1
Cnot10 Cnot11 Cnot12 Cnot2 Cnot3 Cnot4 Cnot6 Cnot6l Cnot7 Cnot8 Cnot9 Cnp Cnppd1 Cnpy1 Cnpy2 Cnpy3 Cnpy4 Cnr1 Cnrip1 Cnst Cntd1 Cntln Cntn2 Cntnap2 Cntnap3
Cntnap4 Cntrl Cntrob Coa3 Coa4 Coa5 Coa6 Coa7 Coa8 Coasy Cobl Cobll1 Coch Cog1 Cog2 Cog3 Cog4 Cog5 Cog6 Cog7 Cog8 Coil Col11a1 Col11a2 Col16a1
Col18a1 Col1a1 Col1a2 Col22a1 Col23a1 Col24a1 Col25a1 Col26a1 Col27a1 Col2a1 Col4a1 Col4a2 Col4a3 Col4a4 Col5a1 Col5a3 Col6a2 Col6a5 Col6a6 Col7a1 Col9a3 Colec12 Colgalt1 Commd1 Commd10
Commd1b Commd2 Commd3 Commd4 Commd5 Commd6 Commd7 Commd8 Commd9 Comt Comtd1 Cop1 Copa Copb1 Copb2 Cope Copg1 Copg2 Coprs Cops2 Cops3 Cops4 Cops5 Cops6 Cops7a
Cops7b Cops8 Cops9 Copz1 Copz2 Coq10b Coq2 Coq3 Coq4 Coq5 Coq6 Coq7 Coq8a Coq8b Coq9 Coro1a Coro1b Coro1c Coro2a Coro2b Coro6 Coro7 Cotl1 Cox10 Cox11
Cox14 Cox15 Cox16 Cox17 Cox18 Cox19 Cox20 Cox4i1 Cox4i2 Cox5a Cox5b Cox5b-ps Cox6a1 Cox6b1 Cox6b2 Cox6c Cox7a1 Cox7a2 Cox7a2l Cox7b Cox7c Cox8a Cox8c Coxfa4 Coxfa4l3
Cpap Cpd Cpe Cpeb1 Cpeb2 Cpeb3 Cpeb4 Cped1 Cplane1 Cplane2 Cplx1 Cpm Cpne1 Cpne2 Cpne3 Cpne4 Cpne5 Cpne6 Cpne7 Cpne8 Cpne9 Cpox Cpped1 Cpq Cpsf1
Cpsf2 Cpsf3 Cpsf4 Cpsf4l Cpsf6 Cpsf7 Cpt1a Cpt1b Cpt2 Cptp Cpvl Cpxm1 Cr1l Cr2 Crabp1 Crabp2 Cracd Cracdl Cracr2a Cracr2b Cramp1 Crat Crb1 Crb2 Crb3
Crbn Crcp Creb1 Creb3 Creb3l2 Creb3l4 Creb5 Crebl2 Crebrf Crebzf Creg1 Creld1 Creld2 Crem Crhr1 Crhr2 Crim1 Crip1 Crip2 Cript Cripto Crispld2 Crk Crkl Crlf2
Crlf3 Crls1 Crmp1 Crnkl1 Crocc Crot Crtac1 Crtap Crtc1 Crtc2 Crtc3 Cry1 Cry2 Cryab Cryba2 Cryba4 Crybg1 Crybg2 Crygb Crygc Crygd Crygn Cryl1 Crym Cryz
Cryzl1 Cryzl2 Cs Csdc2 Csde1 Cse1l Csf1 Csf2ra Csf2rb Csf2rb2 Csf3r Csgalnact1 Csgalnact2 Csk Csmd2 Csmd3 Csn3 Csnk1a1 Csnk1d Csnk1e Csnk1g1 Csnk1g2 Csnk1g3 Csnk2a1 Csnk2a2
Csnk2b Cspp1 Csrnp1 Csrnp2 Csrnp3 Csrp1 Csrp2 Cst3 Cstad Cstb Cstdc2 Cstf1 Cstf2 Cstf2t Cstf3 Ctbp1 Ctbp2 Ctbs Ctc1 Ctcf Ctdnep1 Ctdp1 Ctdsp1 Ctdsp2 Ctdspl
Ctdspl2 Ctf1 Ctf2 Cth Cthrc1 Ctif Ctla2a Ctla2b Ctla4 Ctnna1 Ctnna2 Ctnna3 Ctnnal1 Ctnnb1 Ctnnbip1 Ctnnbl1 Ctnnd1 Ctns Ctps1 Ctps2 Ctr9 Cts6 Ctsa Ctsb Ctsc
Ctsd Ctse Ctsg Ctsh Ctsl Ctso Ctss Ctsw Cttn Cttnbp2 Cttnbp2nl Ctu1 Ctu2 Ctxn1 Ctxn2 Ctxnd1 Cuedc1 Cuedc2 Cul1 Cul2 Cul3 Cul4a Cul4b Cul5 Cul7
Cul9 Cuta Cutal Cutc Cux1 Cux2 Cwc15 Cwc22 Cwc25 Cwc27 Cwf19l1 Cwf19l2 Cx3cl1 Cxadr Cxcl1 Cxcl14 Cxcl16 Cxcl2 Cxcl3 Cxcr4 Cxcr5 Cxcr6 Cxxc1 Cxxc4 Cxxc5
Cyb561 Cyb561a3 Cyb561d1 Cyb561d2 Cyb5a Cyb5b Cyb5d1 Cyb5d2 Cyb5r1 Cyb5r2 Cyb5r3 Cyb5r4 Cyb5rl Cyba Cybc1 Cybrd1 Cyc1 Cycs Cyct Cyfip1 Cyfip2 Cygb Cyhr1 Cyld Cyp11a1
Cyp1a1 Cyp1b1 Cyp20a1 Cyp21a1 Cyp26a1 Cyp2ab1 Cyp2c66 Cyp2c70 Cyp2d26 Cyp2j9 Cyp2r1 Cyp2t4 Cyp2u1 Cyp2w1 Cyp39a1 Cyp46a1 Cyp4f13 Cyp4f16 Cyp4f17 Cyp4v3 Cyp4x1 Cyp51 Cyp7b1 Cyren Cyria
Cyrib Cysltr1 Cysltr2 Cysrt1 Cystm1 Cyth1 Cyth2 Cyth3 Cyth4 Cytip Cyyr1 Czib D16Ertd472e D17H6S53E D1Pas1 D2hgdh D330020A13Rik D3Ertd751e D430019H16Rik D430041D05Rik D5Ertd579e D630036H23Rik D630045J12Rik D7Ertd443e D8Ertd738e
D930020B18Rik D930048N14Rik Daam1 Dab1 Dab2 Dab2ip Dach2 Dact1 Dact2 Dact3 Dad1 Dag1 Dagla Daglb Dalrd3 Dand5 Dao Dap Dap3 Dapk1 Dapk2 Dapk3 Dapp1 Dars1 Dars2
Daw1 Daxx Dazap1 Dazap2 Dazl Dbf4 Dbi Dbil5 Dbn1 Dbndd1 Dbndd2 Dbnl Dbp Dbr1 Dbt Dcaf1 Dcaf10 Dcaf11 Dcaf12 Dcaf12l1 Dcaf13 Dcaf15 Dcaf17 Dcaf4 Dcaf5
Dcaf6 Dcaf7 Dcaf8 Dcakd Dcbld1 Dcbld2 Dcdc2a Dcdc2b Dcdc2c Dchs1 Dclk2 Dclre1a Dclre1b Dclre1c Dcn Dcp1a Dcp1b Dcp2 Dcph1 Dcps Dcst1 Dctd Dctn1 Dctn3 Dctn4
Dctn5 Dctn6 Dctpp1 Dcun1d1 Dcun1d2 Dcun1d3 Dcun1d4 Dcun1d5 Dcxr Dda1 Ddah1 Ddah2 Ddb1 Ddb2 Ddc Ddhd1 Ddhd2 Ddi2 Ddias Ddit3 Ddit4 Ddit4l Ddo Ddost Ddr1
Ddrgk1 Ddt Ddx1 Ddx10 Ddx11 Ddx17 Ddx18 Ddx19a Ddx19b Ddx20 Ddx21 Ddx23 Ddx24 Ddx25 Ddx27 Ddx31 Ddx39a Ddx39b Ddx3x Ddx3y Ddx4 Ddx41 Ddx42 Ddx46 Ddx47
Ddx49 Ddx50 Ddx51 Ddx52 Ddx54 Ddx55 Ddx56 Ddx59 Ddx6 Ddx60 Deaf1 Decr1 Decr2 Dedd Dedd2 Def6 Def8 Defb30 Defb36 Defb4 Defb45 Defb50 Defb6 Degs1 Dek
Dele1 Dennd10 Dennd11 Dennd1a Dennd1b Dennd1c Dennd2a Dennd2b Dennd2c Dennd2d Dennd3 Dennd4a Dennd4b Dennd4c Dennd5a Dennd5b Dennd6a Dennd6b Denr Depdc1a Depdc1b Depdc5 Depdc7 Deptor Derl1
Derl2 Derl3 Derpc Des Desi1 Desi2 Det1 Dexi Dffa Dffb Dgat1 Dgat2 Dgcr2 Dgcr6 Dgcr8 Dgka Dgkd Dgke Dgkg Dgkh Dgki Dgkk Dgkq Dgkz Dglucy
Dguok Dhcr24 Dhcr7 Dhdds Dhdh Dhfr Dhh Dhodh Dhps Dhrs1 Dhrs11 Dhrs13 Dhrs3 Dhrs4 Dhrs7 Dhrs7b Dhtkd1 Dhx15 Dhx16 Dhx29 Dhx30 Dhx32 Dhx33 Dhx34 Dhx35
Dhx36 Dhx37 Dhx38 Dhx40 Dhx57 Dhx8 Dhx9 Diablo Diaph1 Diaph2 Diaph3 Dicer1 Dido1 Dimt1 Dio2 Dio3 Dip2a Dip2b Dip2c Dipk1a Dipk1b Dipk1c Dipk2a Dis3 Dis3l
Dis3l2 Disc1 Disp1 Disp2 Disp3 Dixdc1 Dkc1 Dkk2 Dkk3 Dlat Dlc1 Dld Dlec1 Dleu7 Dlg1 Dlg2 Dlg3 Dlg4 Dlg5 Dlgap1 Dlgap2 Dlgap4 Dlgap5 Dlk1 Dll1
Dll3 Dlst Dlx1 Dlx2 Dlx4 Dmac1 Dmac2 Dmac2l Dmap1 Dmc1 Dmd Dmrt2 Dmrta2 Dmrtb1 Dmrtc2 Dmtf1 Dmtn Dmwd Dmxl1 Dmxl2 Dna2 Dnaaf1 Dnaaf10 Dnaaf19 Dnaaf4
Dnaaf5 Dnaaf6 Dnah1 Dnah11 Dnah14 Dnah17 Dnah6 Dnah7a Dnah7b Dnah8 Dnai1 Dnai2 Dnai3 Dnai4 Dnai7 Dnaja1 Dnaja2 Dnaja3 Dnaja4 Dnajb1 Dnajb11 Dnajb12 Dnajb13 Dnajb14 Dnajb2
Dnajb4 Dnajb5 Dnajb6 Dnajb9 Dnajc1 Dnajc10 Dnajc11 Dnajc12 Dnajc13 Dnajc14 Dnajc15 Dnajc17 Dnajc18 Dnajc19 Dnajc2 Dnajc21 Dnajc22 Dnajc24 Dnajc25 Dnajc27 Dnajc28 Dnajc3 Dnajc30 Dnajc4 Dnajc5
Dnajc5b Dnajc5g Dnajc6 Dnajc7 Dnajc8 Dnajc9 Dnal1 Dnal4 Dnali1 Dnase1l1 Dnase1l3 Dnase2a Dner Dnhd1 Dnlz Dnm1 Dnm1l Dnm2 Dnm3 Dnmt1 Dnmt3a Dnmt3b Dnmt3l Dnpep Dnph1
Dnttip1 Dnttip2 Doc2a Dock1 Dock10 Dock11 Dock2 Dock3 Dock4 Dock5 Dock6 Dock7 Dock8 Dock9 Dohh Dok1 Dok2 Dok3 Dok4 Dok5 Dok6 Dok7 Dolk Dolpp1 Donson
Dop1a Dop1b Dot1l Dpagt1 Dpcd Dpep2 Dpep3 Dpf1 Dpf2 Dph2 Dph3 Dph5 Dph6 Dph7 Dpm1 Dpm2 Dpm3 Dpp3 Dpp4 Dpp6 Dpp7 Dpp8 Dpp9 Dppa2 Dppa3
Dppa4 Dppa5a Dpy19l1 Dpy19l2 Dpy19l3 Dpy19l4 Dpy30 Dpyd Dpys Dpysl2 Dpysl3 Dpysl5 Dr1 Dram1 Dram2 Drap1 Drc1 Drc10 Drc11 Drc12 Drc2 Drc3 Drc8 Drd1 Drd2
Drd4 Drd5 Drg1 Drg2 Drosha Drp2 Dsc3 Dscam Dscc1 Dse Dsel Dsg2 Dsg3 Dsn1 Dst Dstn Dstyk Dtd2 Dtl Dtnb Dtnbp1 Dtwd1 Dtwd2 Dtx1 Dtx2
Dtx3 Dtx3l Dtx4 Dtymk Duox2 Duoxa2 Dus1l Dus2 Dus3l Dus4l Dusp1 Dusp10 Dusp11 Dusp12 Dusp13 Dusp14 Dusp15 Dusp16 Dusp18 Dusp19 Dusp2 Dusp22 Dusp23 Dusp26 Dusp3
Dusp4 Dusp5 Dusp6 Dusp7 Dusp8 Dusp9 Dut Dux Duxf4 Dvl1 Dvl2 Dvl3 Dxo Dydc1 Dym Dync1h1 Dync1i1 Dync1i2 Dync1li1 Dync1li2 Dync2h1 Dync2i1 Dync2li1 Dynll1 Dynll2
Dynlrb1 Dynlrb2 Dynlt1 Dynlt2b Dynlt4 Dynlt5 Dyrk1a Dyrk1b Dyrk2 Dyrk3 Dyrk4 Dysf Dzank1 Dzip1 Dzip1l Dzip3 E030030I06Rik E130114P18Rik E130116L18Rik E230025N22Rik E2f1 E2f2 E2f3 E2f4 E2f5
